negative regulation by host of viral glycoprotein metabolic process
Bos taurus, Gene Ontology annotations

A process in which a host organism stops, prevents or reduces the frequency, rate or extent of viral glycoprotein metabolic process.

Identifier: GO:0044871
Parent terms: is a host-mediated suppression of viral proces; is a modulation by host of viral glycoprotein metabolic process; is a negative regulation of viral process; is a negative regulation of glycoprotein metabolic process
Aspect: biological process
Evidence codes: IEA electronic annotation

Genes annotated directly (2):
- APCS (amyloid P component, serum): involved in, IEA
- PTX3 (pentraxin 3): involved in, IEA
